Organism: Homo sapiens
Source: Harmonizome dataset CCLE Cell Line Proteomics
Set type: cell line
Association: gene-cell line associations by differential expression of genes across cell lines
Measurement: protein expression by mass spectrometry

Genes (335):
DENND3, CTU2, TMEM201, GNE, SYTL2, CEP128, SNX33, COLGALT2, ITIH3, ALG10, RPP40, NSRP1, PRPH, MSRB3, SEC11A, EMC8, UCKL1, LRRC8C, CEP112, TSEN15, FAM234B, KANK1, C1orf50, TTC14, TMEM208,
ANXA6, OCRL, SMYD4, PHF23, SP140L, CD109, CCN1, ALDH1A3, COMT, ARHGEF40, WDHD1, CUTC, ADD1, ZNF460, QTRT1, NDUFB10, SUGT1, SCFD1, HAUS6, COL4A2, NEFM, CNNM3, RUNX1, TXNDC5, TMEM14C,
CASP2, ZNF777, NDUFA11, C3orf38, DERA, CEP63, TRIM9, ASNS, TYMS, CCDC90B, CSPG4, MIER2, GOLGA5, MAN2B2, HLA-C, TSLIG3A, EPHA4, SAFB, PHB2, IFIH1, LRIG1, JADE3, LDB1, PUS10, NOP2,
SLC61A1, PPP6C, RNF187, VMA21, FRA10AC1, ALKBH6, ERGIC2, ERLIN1, RABAC1, TSKU, TBC1D7, GAPDH, ITGA3, NUDT4, SMAD3, GLRX2, WIZ, NCK2, PGAM1, KDM2A, ANXA9, PYGL, MTMR3, VMP1, PTRH2,
HSPA5, ZNF787, PPIG, CCDC71, SCN11A, DNAJB4, ERBB4, RIOK1, MRPL34, TRIM25, SUCLA2, RABL2B, SERPINF1, RHOB, HEBP2, GNPDA2, LAMA1, KRT76, TNFAIP3, COPS6, ATP1A3, NDEL1, TMT1A, SIX4, PRRC2B,
HLA-DMB, MPP3, BCL2L11, CHTF8, ANKRD44, KANSL2, SLIT2, ACTMAP, STX17, SLC4A2, FHIP1B, SCAMP2, GRK6, NGFR, PUF60, ATP5MG, IFT74, MAP2K6, PSMD14, YME1L1, DNAL1, TAF4, KDF1, VEZT, IQSEC1,
ECHDC3, PLPP2, ACTR5, ANKHD1, SRRM2, CLTC, ATP6AP2, RPL12, KCMF1, BCL7C, RABEPK, DSTN, ACOT8, PCGF6, XRCC4, PDSS1, LRP11, QRICH1, STK17B, MEIS1, TOM1, CTBP2, GTF3C1, CST3, TGFBR2,
HES1, PLBD2, AFG2B, ENO1, COPZ2, TBL3, PARP1, GALNT2, BACC1, PPP2R2D, GRIPAP1, AKT1, TOR1A, COG4, CNDP2, PDE4DIP, FILIP1L, RPS26, RNASEH2C, ANTXR1, SRPX, KLHL7, APMAP, UBQLN1, TRMT13,
PRKCG, FASN, AKR1B1, STON1, IFNGR1, DCAF5, RBBP4, SLC25A33, ALDH3B1, BCAS3, GRAMD1B, GPX7, SERINC1, APH1A, FUCA2, ZNF552, METTL14, LAMTOR5, SRSF11, PLXNB2, NGRN, SF3B5, TRAF2, SACM1L, SESN2,
MAT2B, JOSD1, NUP155, TPST2, RIC8B, NSUN5, FTH1, SATB1, TRA2B, EPB41L1, EAPP, SPRED1, CCAR2, ACIN1, ZFR, SAR1B, GSS, CCT4, ATP6V1E1, AMIGO2, FNBP4, TEX10, DHX16, SIL1, ARAF,
LRWD1, PLEC, MED22, DMXL2, PGLS, RCOR3, TASP1, TSC2, TPBG, SEPTIN6, GOLIM4, SYT7, INTS15, MYH7B, RNF14, ALDH1L2, TRMT10C, TXNIP, TNNI3K, COX6B1, TRIT1, ASB6, OTUD6B, HLTF, PEAK1,
MPHOSPH6, MORC3, MAP4K3, PAGR1, DAGLB, RBM26, DHCR24, GFRA1, PABIR1, ARHGAP29, GOLGA7B, TLCD3A, SLC29A3, CCNA2, ZNF335, PASK, PGAP6, MBOAT1, IKBIP, RPS15, CBX6, NXT1, UVSSA, ZSWIM9, SELENON,
ALB, NDUFB8, APBA3, RFLNB, CEP20, WDR24, USP47, DUS2, SERPINA1, LIMA1, NEK6, LRCH4, SBDS, TRIM32, ZCCHC24, PTPN18, MRPS7, MED6, MTHFD2L, RALB, APOL1, RAB39B, NIPBL, TMEM51, MRTFB,
RAI14, PARP14, ADD3, TUSC2, EDF1, PLA2G4A, BEND5, SEC62, THOC6, IRS1

Set: DV90_LUNG
Lung Adenocarcinoma cell line (Cancer Cell Line Encyclopedia)
Link: https://depmap.org/portal/cell_line/DV90_LUNG
